Gene list: cell cycle phase transition (GO:0044770)
Species: Danio rerio
Database: FishEnrichr library GO Biological Process GeneRIF Predicted zscore
Set type: genes predicted for the term from their co-expression with genes already linked to it

Genes (103):
actl6a, ahctf1, ajuba, akap12b, amotl2a, anln, apela, arf1, arf5, asb11, aspm, aurka, axin1, bmp2b, brca2, cad, ccne1, cdc25b, cdk2, cdt1, chd7, cnot8, ctcf, ctnna1, ddx39ab,
dhfr, dkc1, dld, dtl, dvl2, eif4ebp3l, elavl1a, esco2, etv4, ezh2, fbl, fgfr1a, foxh1, gdf3, gpc4, gspt1l, hcfc1a, hdac1, hells, id1, igf2bp1, kif11, mapk14a, metap2b, micall2a,
ncapd2, ncaph, nipblb, nucleolin, nusap1, pak4, pard6gb, pcna, pip5k1aa, plk1, plrg1, pou5f3, prim1, prmt6, prpf8, rac1a, racgap1, rad21a, rarab, rbpja, ror2, ruvbl2, ryk, sae1, sall4,
sass6, selenoh, slc16a1b, slc43a1a, smarca4a, smo, snai1a, snu13b, sox11a, sox11b, sox19a, sox3, ssrp1a, stm, tbx16, tdgf1, tmprss4a, tnpo2a, tor1, tp53, ttk, uhrf1, utp25, vangl2, vgll4l,
vox, vrtn, wee1
